GO term: lactoperoxidase activity
Species: Mus musculus
Database: Gene Ontology annotations
Description: Catalysis of the reaction: 2 a phenolic donor + H2O2 = 2 a phenolic radical donor + 2 H2O.
Identifier: GO:0140825
Parent terms: is a peroxidase activity
Aspect: molecular function
Evidence codes: IEA electronic annotation; ISO sequence orthology

Genes annotated directly (2):
- Epx (eosinophil peroxidase): enables, IEA; ISO
- Lpo (lactoperoxidase): enables, IEA
